Disease: transient neonatal diabetes mellitus
Species: Homo sapiens
Database: Alliance of Genome Resources disease annotations
Description: A neonatal diabetes that is characterized by hyperglycemia during the neonatal period that remits during infancy but recurs in later life in most patients.
Identifier: DOID:0060334
Synonyms: DMTN; TNDM; TRANSITORY NEONATAL DIABETES MELLITUS
Parent terms: is a neonatal diabetes mellitus
Child terms with annotated genes: transient neonatal diabetes mellitus 3 (1); transient neonatal diabetes mellitus 1 (1); transient neonatal diabetes mellitus 2 (1)
Evidence codes: IEA electronic annotation

Associated genes (1):
- ABCC8 (ATP binding cassette subfamily C member 8): implicated via orthology, IEA based on Abcc8 (Mmu)

Further genes annotated to more specific terms (2):
- ZFP57 (ZFP57 zinc finger protein)
- KCNJ11 (potassium inwardly rectifying channel subfamily J member 11)
